Organism: Homo sapiens
Source: Harmonizome dataset CTD Gene-Chemical Interactions
Set type: chemical
Association: gene-chemical associations by manual literature curation
Measurement: association by literature curation

Genes (3):
- THRB (thyroid hormone receptor beta)
- THRA (thyroid hormone receptor alpha)
- SLC22A2 (solute carrier family 22 member 2)

Gene set: Bithionol
Diphenyl sulfide in which each phenyl group is substituted at position 2 by hydroxy and at positions 3 and 5 by chlorine. A fungicide and anthelmintic, it was used in various topical drug products for the treatment of liver flukes, but withdrawn after being shown to be a potent photosensitizer with the potential to cause serious skin disorders. (Chemical Entities of Biological Interest Ontology, CHEBI_3131)
Link: http://ctdbase.org/detail.go?type=chem&acc=D001735
